# RNF38

Organism: Homo sapiens
Source: miEAA, NPInter mature

microRNAs (154):
hsa-miR-762, hsa-miR-653-5p, hsa-miR-509-3p, hsa-miR-3117-3p, hsa-miR-199a-5p, hsa-miR-199a-3p, hsa-miR-1205, hsa-miR-556-3p, hsa-miR-507, hsa-miR-186-3p, hsa-miR-3133, hsa-miR-1-3p, hsa-miR-421, hsa-miR-32-3p, hsa-miR-4295, hsa-miR-367-3p, hsa-miR-132-3p, hsa-miR-2113, hsa-miR-27b-3p, hsa-miR-548d-3p, hsa-miR-141-3p, hsa-miR-206, hsa-miR-489-3p, hsa-miR-545-3p, hsa-miR-199b-3p,
hsa-miR-1912-3p, hsa-miR-944, hsa-miR-542-3p, hsa-miR-493-3p, hsa-miR-330-3p, hsa-miR-19a-3p, hsa-miR-548b-3p, hsa-miR-223-3p, hsa-miR-378a-3p, hsa-miR-1321, hsa-miR-1827, hsa-miR-185-3p, hsa-miR-100-3p, hsa-miR-9-3p, hsa-miR-29b-2-5p, hsa-miR-224-3p, hsa-miR-22-3p, hsa-miR-3148, hsa-miR-30d-3p, hsa-miR-512-3p, hsa-miR-338-3p, hsa-miR-3666, hsa-miR-449b-3p, hsa-miR-527, hsa-miR-4317,
hsa-miR-496, hsa-miR-148a-3p, hsa-miR-183-3p, hsa-miR-212-3p, hsa-miR-1301-3p, hsa-miR-1537-3p, hsa-miR-3182, hsa-miR-648, hsa-miR-876-5p, hsa-miR-671-3p, hsa-miR-130b-3p, hsa-miR-339-5p, hsa-miR-24-2-5p, hsa-miR-509-3-5p, hsa-miR-409-3p, hsa-miR-30a-3p, hsa-miR-4275, hsa-miR-342-3p, hsa-miR-636, hsa-miR-301a-3p, hsa-miR-1224-3p, hsa-miR-452-3p, hsa-miR-548h-5p, hsa-miR-548w, hsa-miR-27a-3p,
hsa-miR-30e-3p, hsa-miR-4325, hsa-miR-548a-5p, hsa-miR-520f-3p, hsa-miR-3185, hsa-miR-3192-5p, hsa-miR-144-3p, hsa-miR-103a-2-5p, hsa-miR-548l, hsa-miR-485-3p, hsa-miR-454-3p, hsa-miR-1183, hsa-miR-216a-3p, hsa-miR-548i, hsa-miR-128-3p, hsa-miR-101-3p, hsa-miR-150-3p, hsa-miR-96-3p, hsa-miR-377-3p, hsa-miR-559, hsa-miR-557, hsa-miR-152-3p, hsa-miR-107, hsa-miR-363-3p, hsa-miR-641,
hsa-miR-548j-5p, hsa-miR-6835-3p, hsa-miR-3136-5p, hsa-miR-487a-3p, hsa-miR-142-3p, hsa-miR-31-3p, hsa-miR-548e-3p, hsa-miR-92b-3p, hsa-miR-30c-1-3p, hsa-miR-598-3p, hsa-miR-3166, hsa-miR-518a-3p, hsa-miR-218-1-3p, hsa-miR-4310, hsa-miR-3137, hsa-miR-130a-3p, hsa-miR-28-3p, hsa-miR-4311, hsa-miR-301b-3p, hsa-miR-92a-1-5p, hsa-miR-613, hsa-miR-548a-3p, hsa-miR-3202, hsa-miR-149-3p, hsa-miR-501-3p,
hsa-miR-664a-3p, hsa-miR-25-3p, hsa-miR-3681-3p, hsa-miR-1249-3p, hsa-miR-875-3p, hsa-miR-340-3p, hsa-miR-4293, hsa-miR-1244, hsa-miR-4277, hsa-miR-138-2-3p, hsa-miR-200a-3p, hsa-miR-154-3p, hsa-miR-362-3p, hsa-miR-519e-3p, hsa-miR-30b-3p, hsa-miR-3151-5p, hsa-miR-19b-1-5p, hsa-miR-502-3p, hsa-miR-196a-3p, hsa-miR-4302, hsa-miR-148b-3p, hsa-miR-548c-3p, hsa-miR-3179, hsa-miR-603, hsa-miR-3120-3p,
hsa-miR-510-5p, hsa-miR-329-3p, hsa-miR-548f-3p, hsa-miR-606
